Organism: Canis lupus familiaris
Source: Gene Ontology annotations
Aspect: biological process
Evidence codes: IBA biological aspect of ancestor

Genes annotated directly (2):
- A0A8I3NNM6: involved in, IBA
- CMPK1 (cytidine/uridine monophosphate kinase 1): involved in, IBA

GO term: CDP biosynthetic process
The chemical reactions and pathways resulting in the formation of CDP, cytidine (5'-)diphosphate.
Identifier: GO:0046705
Synonyms: CDP anabolism; CDP biosynthesis; CDP formation; CDP synthesis
Parent terms: is a pyrimidine ribonucleoside diphosphate biosynthetic process; is a pyrimidine ribonucleotide biosynthetic process; is a CDP metabolic process
